microRNA set: positive regulation of cold-induced thermogenesis (GO:0120162)
Species: Homo sapiens
Database: miEAA, GO Annotations indirect mature

microRNAs (1373):
hsa-let-7a-2-3p, hsa-let-7a-5p, hsa-let-7b-5p, hsa-let-7c-5p, hsa-let-7d-5p, hsa-let-7e-5p, hsa-let-7f-5p, hsa-let-7g-3p, hsa-let-7g-5p, hsa-let-7i-5p, hsa-miR-1-3p, hsa-miR-1-5p, hsa-miR-100-5p, hsa-miR-101-3p, hsa-miR-101-5p, hsa-miR-103a-2-5p, hsa-miR-103a-3p, hsa-miR-105-5p, hsa-miR-106a-3p, hsa-miR-106a-5p, hsa-miR-106b-5p, hsa-miR-107, hsa-miR-10a-5p, hsa-miR-10b-3p, hsa-miR-10b-5p,
hsa-miR-1178-3p, hsa-miR-1181, hsa-miR-1199-5p, hsa-miR-1203, hsa-miR-1207-5p, hsa-miR-122-5p, hsa-miR-1224-3p, hsa-miR-1225-3p, hsa-miR-1226-3p, hsa-miR-1226-5p, hsa-miR-1228-3p, hsa-miR-1229-3p, hsa-miR-1233-3p, hsa-miR-1236-3p, hsa-miR-1238-3p, hsa-miR-124-3p, hsa-miR-124-5p, hsa-miR-1243, hsa-miR-1245a, hsa-miR-1249-3p, hsa-miR-1249-5p, hsa-miR-1251-3p, hsa-miR-1252-3p, hsa-miR-1253, hsa-miR-1256,
hsa-miR-1257, hsa-miR-125a-3p, hsa-miR-125a-5p, hsa-miR-125b-1-3p, hsa-miR-125b-2-3p, hsa-miR-125b-5p, hsa-miR-126-3p, hsa-miR-126-5p, hsa-miR-1260a, hsa-miR-1260b, hsa-miR-1261, hsa-miR-1263, hsa-miR-1264, hsa-miR-1266-5p, hsa-miR-1267, hsa-miR-1269a, hsa-miR-1269b, hsa-miR-127-5p, hsa-miR-1271-5p, hsa-miR-1273h-5p, hsa-miR-1275, hsa-miR-1277-5p, hsa-miR-1284, hsa-miR-1285-3p, hsa-miR-1285-5p,
hsa-miR-1286, hsa-miR-1287-5p, hsa-miR-1288-3p, hsa-miR-1289, hsa-miR-129-5p, hsa-miR-1292-3p, hsa-miR-1292-5p, hsa-miR-1293, hsa-miR-1294, hsa-miR-1296-3p, hsa-miR-1297, hsa-miR-1298-5p, hsa-miR-1299, hsa-miR-1304-5p, hsa-miR-1305, hsa-miR-1306-5p, hsa-miR-130a-3p, hsa-miR-130b-3p, hsa-miR-130b-5p, hsa-miR-1321, hsa-miR-1323, hsa-miR-1324, hsa-miR-133a-3p, hsa-miR-133b, hsa-miR-134-5p,
hsa-miR-1343-3p, hsa-miR-135a-5p, hsa-miR-135b-3p, hsa-miR-135b-5p, hsa-miR-136-5p, hsa-miR-137-3p, hsa-miR-138-2-3p, hsa-miR-138-5p, hsa-miR-139-3p, hsa-miR-139-5p, hsa-miR-140-3p, hsa-miR-140-5p, hsa-miR-141-3p, hsa-miR-141-5p, hsa-miR-142-3p, hsa-miR-142-5p, hsa-miR-143-3p, hsa-miR-143-5p, hsa-miR-145-5p, hsa-miR-1468-3p, hsa-miR-1468-5p, hsa-miR-146a-3p, hsa-miR-146a-5p, hsa-miR-146b-5p, hsa-miR-147a,
hsa-miR-148a-3p, hsa-miR-148b-3p, hsa-miR-149-3p, hsa-miR-149-5p, hsa-miR-150-3p, hsa-miR-150-5p, hsa-miR-151a-3p, hsa-miR-152-3p, hsa-miR-154-5p, hsa-miR-155-5p, hsa-miR-15a-5p, hsa-miR-15b-3p, hsa-miR-15b-5p, hsa-miR-16-1-3p, hsa-miR-16-5p, hsa-miR-17-5p, hsa-miR-181a-5p, hsa-miR-181b-5p, hsa-miR-181c-5p, hsa-miR-181d-5p, hsa-miR-182-5p, hsa-miR-1827, hsa-miR-183-5p, hsa-miR-185-3p, hsa-miR-185-5p,
hsa-miR-186-3p, hsa-miR-186-5p, hsa-miR-188-3p, hsa-miR-188-5p, hsa-miR-18a-3p, hsa-miR-18a-5p, hsa-miR-18b-5p, hsa-miR-1908-5p, hsa-miR-190a-3p, hsa-miR-191-5p, hsa-miR-1910-3p, hsa-miR-1911-3p, hsa-miR-1913, hsa-miR-1915-5p, hsa-miR-192-3p, hsa-miR-192-5p, hsa-miR-193b-3p, hsa-miR-193b-5p, hsa-miR-194-5p, hsa-miR-195-3p, hsa-miR-195-5p, hsa-miR-196a-3p, hsa-miR-196a-5p, hsa-miR-197-3p, hsa-miR-1972,
hsa-miR-1976, hsa-miR-198, hsa-miR-199a-3p, hsa-miR-199a-5p, hsa-miR-199b-3p, hsa-miR-199b-5p, hsa-miR-19a-3p, hsa-miR-19b-3p, hsa-miR-200a-3p, hsa-miR-200b-3p, hsa-miR-200c-3p, hsa-miR-202-3p, hsa-miR-202-5p, hsa-miR-203a-3p, hsa-miR-203b-5p, hsa-miR-204-5p, hsa-miR-205-3p, hsa-miR-205-5p, hsa-miR-206, hsa-miR-208a-3p, hsa-miR-208a-5p, hsa-miR-208b-3p, hsa-miR-208b-5p, hsa-miR-20a-5p, hsa-miR-20b-3p,
hsa-miR-20b-5p, hsa-miR-21-5p, hsa-miR-210-3p, hsa-miR-210-5p, hsa-miR-211-3p, hsa-miR-211-5p, hsa-miR-2113, hsa-miR-2114-5p, hsa-miR-2115-5p, hsa-miR-2116-3p, hsa-miR-2116-5p, hsa-miR-212-3p, hsa-miR-212-5p, hsa-miR-214-3p, hsa-miR-214-5p, hsa-miR-215-5p, hsa-miR-216a-5p, hsa-miR-216b-5p, hsa-miR-217-5p, hsa-miR-218-5p, hsa-miR-219b-5p, hsa-miR-22-3p, hsa-miR-22-5p, hsa-miR-221-3p, hsa-miR-221-5p,
hsa-miR-222-3p, hsa-miR-223-3p, hsa-miR-223-5p, hsa-miR-224-3p, hsa-miR-224-5p, hsa-miR-2276-5p, hsa-miR-2277-3p, hsa-miR-2277-5p, hsa-miR-23a-3p, hsa-miR-23a-5p, hsa-miR-23b-3p, hsa-miR-23b-5p, hsa-miR-24-3p, hsa-miR-2467-3p, hsa-miR-25-3p, hsa-miR-2682-3p, hsa-miR-2682-5p, hsa-miR-26a-5p, hsa-miR-26b-5p, hsa-miR-27a-3p, hsa-miR-27b-3p, hsa-miR-27b-5p, hsa-miR-28-5p, hsa-miR-2861, hsa-miR-296-5p,
hsa-miR-297, hsa-miR-298, hsa-miR-299-3p, hsa-miR-29a-3p, hsa-miR-29a-5p, hsa-miR-29b-2-5p, hsa-miR-29b-3p, hsa-miR-29c-3p, hsa-miR-301a-3p, hsa-miR-301a-5p, hsa-miR-301b-3p, hsa-miR-301b-5p, hsa-miR-302a-3p, hsa-miR-302b-3p, hsa-miR-302c-3p, hsa-miR-302d-3p, hsa-miR-302e, hsa-miR-3065-3p, hsa-miR-3065-5p, hsa-miR-3074-5p, hsa-miR-30a-5p, hsa-miR-30b-3p, hsa-miR-30b-5p, hsa-miR-30c-1-3p, hsa-miR-30c-2-3p,
hsa-miR-30c-5p, hsa-miR-30d-5p, hsa-miR-30e-5p, hsa-miR-3116, hsa-miR-3117-5p, hsa-miR-3119, hsa-miR-3120-3p, hsa-miR-3120-5p, hsa-miR-3121-5p, hsa-miR-3122, hsa-miR-3124-3p, hsa-miR-3125, hsa-miR-3126-5p, hsa-miR-3127-3p, hsa-miR-3127-5p, hsa-miR-3128, hsa-miR-3129-5p, hsa-miR-3130-3p, hsa-miR-3133, hsa-miR-3135b, hsa-miR-3136-5p, hsa-miR-3137, hsa-miR-3139, hsa-miR-3140-3p, hsa-miR-3140-5p,
hsa-miR-3144-5p, hsa-miR-3148, hsa-miR-3150b-3p, hsa-miR-3151-5p, hsa-miR-3152-5p, hsa-miR-3153, hsa-miR-3154, hsa-miR-3156-3p, hsa-miR-3160-5p, hsa-miR-3163, hsa-miR-3165, hsa-miR-3170, hsa-miR-3173-3p, hsa-miR-3173-5p, hsa-miR-3174, hsa-miR-3175, hsa-miR-3177-5p, hsa-miR-3178, hsa-miR-3179, hsa-miR-3180, hsa-miR-3180-3p, hsa-miR-3180-5p, hsa-miR-3182, hsa-miR-3183, hsa-miR-3184-3p,
hsa-miR-3184-5p, hsa-miR-3186-3p, hsa-miR-3187-3p, hsa-miR-3187-5p, hsa-miR-3188, hsa-miR-3190-3p, hsa-miR-3190-5p, hsa-miR-3191-3p, hsa-miR-3191-5p, hsa-miR-3194-5p, hsa-miR-3196, hsa-miR-3198, hsa-miR-3199, hsa-miR-32-3p, hsa-miR-32-5p, hsa-miR-3200-5p, hsa-miR-3201, hsa-miR-3202, hsa-miR-320a-3p, hsa-miR-320b, hsa-miR-320c, hsa-miR-323b-5p, hsa-miR-324-3p, hsa-miR-324-5p, hsa-miR-328-3p,
hsa-miR-328-5p, hsa-miR-329-3p, hsa-miR-330-3p, hsa-miR-331-3p, hsa-miR-331-5p, hsa-miR-335-3p, hsa-miR-335-5p, hsa-miR-337-3p, hsa-miR-338-3p, hsa-miR-338-5p, hsa-miR-33a-3p, hsa-miR-33b-3p, hsa-miR-340-5p, hsa-miR-342-3p, hsa-miR-342-5p, hsa-miR-346, hsa-miR-34a-3p, hsa-miR-34a-5p, hsa-miR-34b-3p, hsa-miR-34b-5p, hsa-miR-34c-3p, hsa-miR-34c-5p, hsa-miR-3529-5p, hsa-miR-3606-5p, hsa-miR-3609,
hsa-miR-361-3p, hsa-miR-361-5p, hsa-miR-3612, hsa-miR-3613-3p, hsa-miR-3616-3p, hsa-miR-3617-3p, hsa-miR-3619-3p, hsa-miR-3619-5p, hsa-miR-362-3p, hsa-miR-362-5p, hsa-miR-3620-3p, hsa-miR-3622b-5p, hsa-miR-363-3p, hsa-miR-363-5p, hsa-miR-3646, hsa-miR-3648, hsa-miR-3652, hsa-miR-3654, hsa-miR-3658, hsa-miR-3659, hsa-miR-365a-5p, hsa-miR-365b-5p, hsa-miR-3660, hsa-miR-3661, hsa-miR-3662,
hsa-miR-3663-3p, hsa-miR-3663-5p, hsa-miR-3664-3p, hsa-miR-3665, hsa-miR-3666, hsa-miR-3668, hsa-miR-367-3p, hsa-miR-367-5p, hsa-miR-3671, hsa-miR-3674, hsa-miR-3677-5p, hsa-miR-3678-5p, hsa-miR-3685, hsa-miR-3688-5p, hsa-miR-3689a-3p, hsa-miR-3689b-3p, hsa-miR-3689c, hsa-miR-369-3p, hsa-miR-369-5p, hsa-miR-3690, hsa-miR-3692-3p, hsa-miR-3692-5p, hsa-miR-3714, hsa-miR-371a-5p, hsa-miR-371b-5p,
hsa-miR-372-3p, hsa-miR-372-5p, hsa-miR-373-3p, hsa-miR-373-5p, hsa-miR-374a-3p, hsa-miR-374a-5p, hsa-miR-374b-3p, hsa-miR-374b-5p, hsa-miR-375-3p, hsa-miR-376a-3p, hsa-miR-376b-3p, hsa-miR-376c-3p, hsa-miR-377-3p, hsa-miR-377-5p, hsa-miR-378a-3p, hsa-miR-378a-5p, hsa-miR-378b, hsa-miR-378c, hsa-miR-378d, hsa-miR-378e, hsa-miR-378f, hsa-miR-378h, hsa-miR-378i, hsa-miR-379-5p, hsa-miR-381-3p,
hsa-miR-381-5p, hsa-miR-382-3p, hsa-miR-382-5p, hsa-miR-383-3p, hsa-miR-383-5p, hsa-miR-384, hsa-miR-3908, hsa-miR-3909, hsa-miR-3910, hsa-miR-3913-3p, hsa-miR-3913-5p, hsa-miR-3916, hsa-miR-3918, hsa-miR-3919, hsa-miR-3920, hsa-miR-3921, hsa-miR-3922-5p, hsa-miR-3924, hsa-miR-3925-3p, hsa-miR-3926, hsa-miR-3927-3p, hsa-miR-3928-5p, hsa-miR-3929, hsa-miR-3934-3p, hsa-miR-3934-5p,
hsa-miR-3935, hsa-miR-3936, hsa-miR-3940-3p, hsa-miR-3941, hsa-miR-3942-5p, hsa-miR-3943, hsa-miR-3944-5p, hsa-miR-3960, hsa-miR-3973, hsa-miR-3978, hsa-miR-409-5p, hsa-miR-410-3p, hsa-miR-410-5p, hsa-miR-421, hsa-miR-422a, hsa-miR-423-3p, hsa-miR-423-5p, hsa-miR-424-3p, hsa-miR-424-5p, hsa-miR-425-3p, hsa-miR-4251, hsa-miR-4252, hsa-miR-4254, hsa-miR-4255, hsa-miR-4256,
hsa-miR-4257, hsa-miR-4260, hsa-miR-4262, hsa-miR-4263, hsa-miR-4264, hsa-miR-4266, hsa-miR-4269, hsa-miR-4270, hsa-miR-4271, hsa-miR-4272, hsa-miR-4273, hsa-miR-4274, hsa-miR-4277, hsa-miR-4278, hsa-miR-4279, hsa-miR-4280, hsa-miR-4281, hsa-miR-4282, hsa-miR-4283, hsa-miR-4284, hsa-miR-4286, hsa-miR-4287, hsa-miR-429, hsa-miR-4290, hsa-miR-4292,
hsa-miR-4294, hsa-miR-4295, hsa-miR-4299, hsa-miR-4300, hsa-miR-4301, hsa-miR-4303, hsa-miR-4306, hsa-miR-4308, hsa-miR-4309, hsa-miR-431-5p, hsa-miR-4310, hsa-miR-4311, hsa-miR-4312, hsa-miR-4313, hsa-miR-4316, hsa-miR-4319, hsa-miR-432-3p, hsa-miR-432-5p, hsa-miR-4325, hsa-miR-4328, hsa-miR-4329, hsa-miR-4330, hsa-miR-4423-3p, hsa-miR-4426, hsa-miR-4427,
hsa-miR-4430, hsa-miR-4433a-3p, hsa-miR-4433a-5p, hsa-miR-4433b-3p, hsa-miR-4433b-5p, hsa-miR-4434, hsa-miR-4435, hsa-miR-4436b-3p, hsa-miR-4436b-5p, hsa-miR-4438, hsa-miR-4439, hsa-miR-4441, hsa-miR-4447, hsa-miR-4451, hsa-miR-4453, hsa-miR-4454, hsa-miR-4455, hsa-miR-4456, hsa-miR-4458, hsa-miR-4460, hsa-miR-4463, hsa-miR-4464, hsa-miR-4465, hsa-miR-4466, hsa-miR-4467,
hsa-miR-4468, hsa-miR-4469, hsa-miR-4471, hsa-miR-4472, hsa-miR-4473, hsa-miR-4476, hsa-miR-4477a, hsa-miR-4478, hsa-miR-448, hsa-miR-4480, hsa-miR-4481, hsa-miR-4483, hsa-miR-4487, hsa-miR-4489, hsa-miR-4492, hsa-miR-4495, hsa-miR-4496, hsa-miR-4497, hsa-miR-4498, hsa-miR-449a, hsa-miR-449b-5p, hsa-miR-449c-5p, hsa-miR-4500, hsa-miR-4501, hsa-miR-4502,
hsa-miR-4503, hsa-miR-4505, hsa-miR-4508, hsa-miR-450a-1-3p, hsa-miR-450a-2-3p, hsa-miR-450b-5p, hsa-miR-4510, hsa-miR-4511, hsa-miR-4513, hsa-miR-4514, hsa-miR-4515, hsa-miR-4516, hsa-miR-4517, hsa-miR-4518, hsa-miR-4519, hsa-miR-451a, hsa-miR-451b, hsa-miR-452-3p, hsa-miR-4520-2-3p, hsa-miR-4520-3p, hsa-miR-4524a-3p, hsa-miR-4524a-5p, hsa-miR-4524b-3p, hsa-miR-4524b-5p, hsa-miR-4525,
hsa-miR-4526, hsa-miR-4529-3p, hsa-miR-4529-5p, hsa-miR-4530, hsa-miR-4531, hsa-miR-4534, hsa-miR-4535, hsa-miR-4538, hsa-miR-4539, hsa-miR-454-3p, hsa-miR-4540, hsa-miR-455-3p, hsa-miR-455-5p, hsa-miR-4632-3p, hsa-miR-4632-5p, hsa-miR-4633-5p, hsa-miR-4638-3p, hsa-miR-4639-3p, hsa-miR-4641, hsa-miR-4642, hsa-miR-4643, hsa-miR-4644, hsa-miR-4645-5p, hsa-miR-4647, hsa-miR-4649-3p,
hsa-miR-4650-3p, hsa-miR-4650-5p, hsa-miR-4652-3p, hsa-miR-4652-5p, hsa-miR-4653-3p, hsa-miR-4653-5p, hsa-miR-4655-5p, hsa-miR-4658, hsa-miR-4659a-3p, hsa-miR-4659b-3p, hsa-miR-466, hsa-miR-4660, hsa-miR-4662b, hsa-miR-4665-5p, hsa-miR-4666a-5p, hsa-miR-4668-3p, hsa-miR-4668-5p, hsa-miR-4670-3p, hsa-miR-4671-3p, hsa-miR-4673, hsa-miR-4675, hsa-miR-4676-5p, hsa-miR-4677-5p, hsa-miR-4678, hsa-miR-4680-5p,
hsa-miR-4685-3p, hsa-miR-4685-5p, hsa-miR-4688, hsa-miR-4689, hsa-miR-4691-5p, hsa-miR-4692, hsa-miR-4693-3p, hsa-miR-4694-3p, hsa-miR-4695-3p, hsa-miR-4695-5p, hsa-miR-4699-3p, hsa-miR-4699-5p, hsa-miR-4700-3p, hsa-miR-4701-5p, hsa-miR-4703-5p, hsa-miR-4704-3p, hsa-miR-4706, hsa-miR-4707-3p, hsa-miR-4708-3p, hsa-miR-4709-5p, hsa-miR-4710, hsa-miR-4711-3p, hsa-miR-4712-3p, hsa-miR-4712-5p, hsa-miR-4713-5p,
hsa-miR-4715-3p, hsa-miR-4715-5p, hsa-miR-4716-3p, hsa-miR-4717-5p, hsa-miR-4719, hsa-miR-4720-5p, hsa-miR-4721, hsa-miR-4722-3p, hsa-miR-4722-5p, hsa-miR-4723-3p, hsa-miR-4723-5p, hsa-miR-4724-5p, hsa-miR-4727-3p, hsa-miR-4727-5p, hsa-miR-4728-5p, hsa-miR-4731-3p, hsa-miR-4731-5p, hsa-miR-4732-3p, hsa-miR-4732-5p, hsa-miR-4733-3p, hsa-miR-4733-5p, hsa-miR-4735-3p, hsa-miR-4735-5p, hsa-miR-4737, hsa-miR-4739,
hsa-miR-4740-3p, hsa-miR-4740-5p, hsa-miR-4741, hsa-miR-4743-3p, hsa-miR-4745-5p, hsa-miR-4746-5p, hsa-miR-4747-5p, hsa-miR-4748, hsa-miR-4749-3p, hsa-miR-4749-5p, hsa-miR-4751, hsa-miR-4753-3p, hsa-miR-4753-5p, hsa-miR-4755-3p, hsa-miR-4756-3p, hsa-miR-4756-5p, hsa-miR-4758-3p, hsa-miR-4761-3p, hsa-miR-4763-3p, hsa-miR-4766-3p, hsa-miR-4766-5p, hsa-miR-4767, hsa-miR-4768-3p, hsa-miR-4768-5p, hsa-miR-4769-3p,
hsa-miR-4773, hsa-miR-4775, hsa-miR-4776-5p, hsa-miR-4777-5p, hsa-miR-4778-3p, hsa-miR-4780, hsa-miR-4782-5p, hsa-miR-4784, hsa-miR-4787-3p, hsa-miR-4789-3p, hsa-miR-4789-5p, hsa-miR-4791, hsa-miR-4793-3p, hsa-miR-4793-5p, hsa-miR-4796-3p, hsa-miR-4797-3p, hsa-miR-4797-5p, hsa-miR-4799-3p, hsa-miR-4800-5p, hsa-miR-4801, hsa-miR-4802-3p, hsa-miR-4803, hsa-miR-483-3p, hsa-miR-484, hsa-miR-485-3p,
hsa-miR-485-5p, hsa-miR-486-3p, hsa-miR-486-5p, hsa-miR-488-5p, hsa-miR-489-3p, hsa-miR-491-5p, hsa-miR-492, hsa-miR-493-5p, hsa-miR-494-3p, hsa-miR-494-5p, hsa-miR-495-3p, hsa-miR-495-5p, hsa-miR-497-3p, hsa-miR-497-5p, hsa-miR-498-5p, hsa-miR-499a-5p, hsa-miR-499b-5p, hsa-miR-5001-3p, hsa-miR-5001-5p, hsa-miR-5002-3p, hsa-miR-5003-5p, hsa-miR-5004-3p, hsa-miR-5004-5p, hsa-miR-5009-3p, hsa-miR-5009-5p,
hsa-miR-500a-3p, hsa-miR-500a-5p, hsa-miR-500b-3p, hsa-miR-500b-5p, hsa-miR-501-5p, hsa-miR-5010-3p, hsa-miR-5010-5p, hsa-miR-5011-5p, hsa-miR-502-5p, hsa-miR-503-3p, hsa-miR-503-5p, hsa-miR-504-3p, hsa-miR-504-5p, hsa-miR-505-3p, hsa-miR-505-5p, hsa-miR-506-3p, hsa-miR-507, hsa-miR-508-5p, hsa-miR-5087, hsa-miR-5088-3p, hsa-miR-5088-5p, hsa-miR-5089-5p, hsa-miR-509-3p, hsa-miR-5090, hsa-miR-5092,
hsa-miR-5093, hsa-miR-510-5p, hsa-miR-511-3p, hsa-miR-511-5p, hsa-miR-512-3p, hsa-miR-512-5p, hsa-miR-513c-5p, hsa-miR-514a-3p, hsa-miR-514b-3p, hsa-miR-514b-5p, hsa-miR-515-3p, hsa-miR-515-5p, hsa-miR-516b-5p, hsa-miR-5188, hsa-miR-5189-5p, hsa-miR-518c-5p, hsa-miR-518d-5p, hsa-miR-518e-5p, hsa-miR-518f-5p, hsa-miR-5190, hsa-miR-5192, hsa-miR-5193, hsa-miR-5196-3p, hsa-miR-5196-5p, hsa-miR-519a-3p,
hsa-miR-519a-5p, hsa-miR-519b-3p, hsa-miR-519b-5p, hsa-miR-519c-3p, hsa-miR-519c-5p, hsa-miR-519d-3p, hsa-miR-519e-3p, hsa-miR-519e-5p, hsa-miR-520a-3p, hsa-miR-520a-5p, hsa-miR-520b-3p, hsa-miR-520c-3p, hsa-miR-520c-5p, hsa-miR-520d-3p, hsa-miR-520e-3p, hsa-miR-520g-3p, hsa-miR-520h, hsa-miR-522-3p, hsa-miR-522-5p, hsa-miR-523-5p, hsa-miR-524-3p, hsa-miR-525-3p, hsa-miR-525-5p, hsa-miR-526a-5p, hsa-miR-526b-3p,
hsa-miR-526b-5p, hsa-miR-532-3p, hsa-miR-532-5p, hsa-miR-539-5p, hsa-miR-541-3p, hsa-miR-541-5p, hsa-miR-542-3p, hsa-miR-543, hsa-miR-544a, hsa-miR-548a-3p, hsa-miR-548aa, hsa-miR-548ac, hsa-miR-548ae-3p, hsa-miR-548ah-3p, hsa-miR-548ah-5p, hsa-miR-548aj-3p, hsa-miR-548aj-5p, hsa-miR-548am-3p, hsa-miR-548ap-3p, hsa-miR-548aq-3p, hsa-miR-548ar-3p, hsa-miR-548as-3p, hsa-miR-548at-5p, hsa-miR-548au-3p, hsa-miR-548av-3p,
hsa-miR-548aw, hsa-miR-548az-3p, hsa-miR-548az-5p, hsa-miR-548bb-3p, hsa-miR-548c-3p, hsa-miR-548d-3p, hsa-miR-548e-3p, hsa-miR-548e-5p, hsa-miR-548f-3p, hsa-miR-548f-5p, hsa-miR-548g-5p, hsa-miR-548h-3p, hsa-miR-548j-3p, hsa-miR-548m, hsa-miR-548n, hsa-miR-548o-3p, hsa-miR-548p, hsa-miR-548q, hsa-miR-548s, hsa-miR-548t-3p, hsa-miR-548t-5p, hsa-miR-548u, hsa-miR-548v, hsa-miR-548x-3p, hsa-miR-548x-5p,
hsa-miR-548z, hsa-miR-549a-3p, hsa-miR-551b-5p, hsa-miR-554, hsa-miR-555, hsa-miR-556-5p, hsa-miR-557, hsa-miR-5571-3p, hsa-miR-5572, hsa-miR-5579-5p, hsa-miR-558, hsa-miR-5580-3p, hsa-miR-5580-5p, hsa-miR-5581-3p, hsa-miR-5582-3p, hsa-miR-5582-5p, hsa-miR-5584-5p, hsa-miR-5585-3p, hsa-miR-5586-3p, hsa-miR-5587-3p, hsa-miR-5588-5p, hsa-miR-5589-5p, hsa-miR-5590-3p, hsa-miR-5591-5p, hsa-miR-561-3p,
hsa-miR-567, hsa-miR-568, hsa-miR-5680, hsa-miR-5681a, hsa-miR-5682, hsa-miR-5687, hsa-miR-5688, hsa-miR-5690, hsa-miR-5692a, hsa-miR-5692b, hsa-miR-5692c, hsa-miR-5694, hsa-miR-5698, hsa-miR-570-3p, hsa-miR-5701, hsa-miR-5702, hsa-miR-5703, hsa-miR-5706, hsa-miR-571, hsa-miR-574-3p, hsa-miR-574-5p, hsa-miR-575, hsa-miR-576-5p, hsa-miR-577, hsa-miR-578,
hsa-miR-5787, hsa-miR-580-3p, hsa-miR-581, hsa-miR-583, hsa-miR-584-3p, hsa-miR-584-5p, hsa-miR-587, hsa-miR-588, hsa-miR-589-5p, hsa-miR-590-3p, hsa-miR-590-5p, hsa-miR-592, hsa-miR-595, hsa-miR-597-3p, hsa-miR-597-5p, hsa-miR-598-5p, hsa-miR-603, hsa-miR-605-5p, hsa-miR-606, hsa-miR-607, hsa-miR-6071, hsa-miR-6073, hsa-miR-6074, hsa-miR-6078, hsa-miR-6079,
hsa-miR-6083, hsa-miR-6084, hsa-miR-6089, hsa-miR-609, hsa-miR-6090, hsa-miR-610, hsa-miR-612, hsa-miR-6124, hsa-miR-6127, hsa-miR-6128, hsa-miR-6129, hsa-miR-613, hsa-miR-6130, hsa-miR-6132, hsa-miR-6133, hsa-miR-6134, hsa-miR-615-3p, hsa-miR-615-5p, hsa-miR-616-5p, hsa-miR-6165, hsa-miR-618, hsa-miR-619-5p, hsa-miR-622, hsa-miR-625-3p, hsa-miR-625-5p,
hsa-miR-627-3p, hsa-miR-627-5p, hsa-miR-629-3p, hsa-miR-630, hsa-miR-631, hsa-miR-634, hsa-miR-635, hsa-miR-636, hsa-miR-640, hsa-miR-642a-3p, hsa-miR-642a-5p, hsa-miR-642b-3p, hsa-miR-645, hsa-miR-646, hsa-miR-648, hsa-miR-6499-3p, hsa-miR-6499-5p, hsa-miR-650, hsa-miR-6501-3p, hsa-miR-6501-5p, hsa-miR-6505-3p, hsa-miR-6505-5p, hsa-miR-6506-5p, hsa-miR-6508-5p, hsa-miR-6509-3p,
hsa-miR-651-3p, hsa-miR-651-5p, hsa-miR-6511a-5p, hsa-miR-6512-3p, hsa-miR-6513-3p, hsa-miR-6513-5p, hsa-miR-6514-3p, hsa-miR-6514-5p, hsa-miR-6515-3p, hsa-miR-6516-3p, hsa-miR-652-3p, hsa-miR-654-3p, hsa-miR-654-5p, hsa-miR-657, hsa-miR-659-3p, hsa-miR-659-5p, hsa-miR-660-3p, hsa-miR-661, hsa-miR-663a, hsa-miR-665, hsa-miR-668-5p, hsa-miR-670-3p, hsa-miR-670-5p, hsa-miR-671-5p, hsa-miR-6715a-3p,
hsa-miR-6715b-3p, hsa-miR-6715b-5p, hsa-miR-6718-5p, hsa-miR-6719-3p, hsa-miR-6720-3p, hsa-miR-6720-5p, hsa-miR-6721-5p, hsa-miR-6726-3p, hsa-miR-6726-5p, hsa-miR-6727-3p, hsa-miR-6727-5p, hsa-miR-6729-3p, hsa-miR-6730-3p, hsa-miR-6730-5p, hsa-miR-6731-5p, hsa-miR-6732-3p, hsa-miR-6732-5p, hsa-miR-6733-5p, hsa-miR-6734-3p, hsa-miR-6734-5p, hsa-miR-6735-5p, hsa-miR-6738-3p, hsa-miR-6739-3p, hsa-miR-6739-5p, hsa-miR-6740-5p,
hsa-miR-6742-3p, hsa-miR-6743-5p, hsa-miR-6745, hsa-miR-6746-5p, hsa-miR-6747-3p, hsa-miR-6748-3p, hsa-miR-6748-5p, hsa-miR-6749-3p, hsa-miR-675-3p, hsa-miR-675-5p, hsa-miR-6751-3p, hsa-miR-6751-5p, hsa-miR-6752-3p, hsa-miR-6753-3p, hsa-miR-6753-5p, hsa-miR-6754-5p, hsa-miR-6755-5p, hsa-miR-6756-3p, hsa-miR-6756-5p, hsa-miR-6757-3p, hsa-miR-6758-3p, hsa-miR-6758-5p, hsa-miR-6759-5p, hsa-miR-6760-5p, hsa-miR-6761-5p,
hsa-miR-6762-3p, hsa-miR-6763-3p, hsa-miR-6764-3p, hsa-miR-6765-3p, hsa-miR-6766-5p, hsa-miR-6768-3p, hsa-miR-6768-5p, hsa-miR-6769a-5p, hsa-miR-6769b-3p, hsa-miR-6769b-5p, hsa-miR-6770-3p, hsa-miR-6770-5p, hsa-miR-6771-5p, hsa-miR-6772-5p, hsa-miR-6774-5p, hsa-miR-6775-5p, hsa-miR-6777-3p, hsa-miR-6777-5p, hsa-miR-6778-3p, hsa-miR-6779-5p, hsa-miR-6780a-3p, hsa-miR-6780a-5p, hsa-miR-6781-3p, hsa-miR-6783-3p, hsa-miR-6783-5p,
hsa-miR-6784-3p, hsa-miR-6785-5p, hsa-miR-6786-3p, hsa-miR-6787-5p, hsa-miR-6788-5p, hsa-miR-6790-3p, hsa-miR-6790-5p, hsa-miR-6791-3p, hsa-miR-6791-5p, hsa-miR-6792-3p, hsa-miR-6792-5p, hsa-miR-6793-3p, hsa-miR-6793-5p, hsa-miR-6794-3p, hsa-miR-6794-5p, hsa-miR-6795-3p, hsa-miR-6795-5p, hsa-miR-6797-5p, hsa-miR-6798-5p, hsa-miR-6799-3p, hsa-miR-6799-5p, hsa-miR-6800-3p, hsa-miR-6801-5p, hsa-miR-6803-5p, hsa-miR-6804-3p,
hsa-miR-6804-5p, hsa-miR-6805-5p, hsa-miR-6806-3p, hsa-miR-6807-5p, hsa-miR-6808-3p, hsa-miR-6808-5p, hsa-miR-6809-3p, hsa-miR-6810-5p, hsa-miR-6811-3p, hsa-miR-6815-3p, hsa-miR-6816-5p, hsa-miR-6817-3p, hsa-miR-6817-5p, hsa-miR-6818-5p, hsa-miR-6819-3p, hsa-miR-6820-5p, hsa-miR-6821-3p, hsa-miR-6824-3p, hsa-miR-6824-5p, hsa-miR-6825-5p, hsa-miR-6826-3p, hsa-miR-6828-3p, hsa-miR-6828-5p, hsa-miR-6829-3p, hsa-miR-6830-3p,
hsa-miR-6831-5p, hsa-miR-6832-3p, hsa-miR-6832-5p, hsa-miR-6833-3p, hsa-miR-6833-5p, hsa-miR-6834-5p, hsa-miR-6836-3p, hsa-miR-6836-5p, hsa-miR-6837-5p, hsa-miR-6838-3p, hsa-miR-6838-5p, hsa-miR-6841-5p, hsa-miR-6845-3p, hsa-miR-6846-3p, hsa-miR-6846-5p, hsa-miR-6847-3p, hsa-miR-6848-5p, hsa-miR-6849-3p, hsa-miR-6852-3p, hsa-miR-6852-5p, hsa-miR-6855-3p, hsa-miR-6855-5p, hsa-miR-6856-5p, hsa-miR-6857-3p, hsa-miR-6858-3p,
hsa-miR-6858-5p, hsa-miR-6859-3p, hsa-miR-6859-5p, hsa-miR-6860, hsa-miR-6861-3p, hsa-miR-6861-5p, hsa-miR-6862-3p, hsa-miR-6865-3p, hsa-miR-6866-3p, hsa-miR-6867-3p, hsa-miR-6867-5p, hsa-miR-6868-5p, hsa-miR-6869-5p, hsa-miR-6870-3p, hsa-miR-6870-5p, hsa-miR-6871-3p, hsa-miR-6872-3p, hsa-miR-6873-3p, hsa-miR-6873-5p, hsa-miR-6875-3p, hsa-miR-6875-5p, hsa-miR-6876-5p, hsa-miR-6877-3p, hsa-miR-6878-5p, hsa-miR-6879-5p,
hsa-miR-6881-3p, hsa-miR-6882-3p, hsa-miR-6883-5p, hsa-miR-6884-3p, hsa-miR-6884-5p, hsa-miR-6885-5p, hsa-miR-6887-3p, hsa-miR-6887-5p, hsa-miR-6888-3p, hsa-miR-6888-5p, hsa-miR-6889-5p, hsa-miR-6890-5p, hsa-miR-6891-5p, hsa-miR-6892-3p, hsa-miR-6893-5p, hsa-miR-6894-5p, hsa-miR-7-1-3p, hsa-miR-7-2-3p, hsa-miR-7-5p, hsa-miR-708-5p, hsa-miR-7106-3p, hsa-miR-7106-5p, hsa-miR-7107-3p, hsa-miR-7108-3p, hsa-miR-7109-3p,
hsa-miR-7109-5p, hsa-miR-7110-3p, hsa-miR-7111-3p, hsa-miR-7111-5p, hsa-miR-7113-3p, hsa-miR-7113-5p, hsa-miR-7114-5p, hsa-miR-7151-3p, hsa-miR-7151-5p, hsa-miR-7152-3p, hsa-miR-7152-5p, hsa-miR-7153-5p, hsa-miR-7154-3p, hsa-miR-7156-5p, hsa-miR-7157-5p, hsa-miR-7160-5p, hsa-miR-7161-3p, hsa-miR-7161-5p, hsa-miR-718, hsa-miR-744-3p, hsa-miR-759, hsa-miR-760, hsa-miR-761, hsa-miR-762, hsa-miR-764,
hsa-miR-765, hsa-miR-766-3p, hsa-miR-766-5p, hsa-miR-767-5p, hsa-miR-770-5p, hsa-miR-7703, hsa-miR-7704, hsa-miR-7843-5p, hsa-miR-7845-5p, hsa-miR-7847-3p, hsa-miR-7850-5p, hsa-miR-7853-5p, hsa-miR-7855-5p, hsa-miR-7856-5p, hsa-miR-7973, hsa-miR-7974, hsa-miR-7975, hsa-miR-7977, hsa-miR-7978, hsa-miR-8052, hsa-miR-8055, hsa-miR-8058, hsa-miR-8059, hsa-miR-8060, hsa-miR-8062,
hsa-miR-8064, hsa-miR-8066, hsa-miR-8067, hsa-miR-8068, hsa-miR-8069, hsa-miR-8071, hsa-miR-8072, hsa-miR-8073, hsa-miR-8078, hsa-miR-8079, hsa-miR-8081, hsa-miR-8082, hsa-miR-8085, hsa-miR-8485, hsa-miR-873-5p, hsa-miR-875-3p, hsa-miR-877-5p, hsa-miR-885-3p, hsa-miR-885-5p, hsa-miR-887-5p, hsa-miR-888-3p, hsa-miR-891a-3p, hsa-miR-892b, hsa-miR-9-3p, hsa-miR-9-5p,
hsa-miR-920, hsa-miR-921, hsa-miR-92a-2-5p, hsa-miR-92a-3p, hsa-miR-92b-3p, hsa-miR-93-3p, hsa-miR-93-5p, hsa-miR-935, hsa-miR-937-5p, hsa-miR-939-3p, hsa-miR-940, hsa-miR-941, hsa-miR-942-3p, hsa-miR-942-5p, hsa-miR-943, hsa-miR-944, hsa-miR-95-5p, hsa-miR-9500, hsa-miR-96-5p, hsa-miR-98-5p, hsa-miR-99a-5p, hsa-miR-99b-3p, hsa-miR-99b-5p
